Organism: Homo sapiens
Source: Harmonizome dataset GDSC Cell Line Gene Expression Profiles
Set type: cell line
Association: gene-cell line associations by differential expression of gene across cell lines
Measurement: gene expression by microarray

High expression (103):
RLBP1, MAPKAPK5, HNRNPH2, WASHC3, UTP14A, CSTF2, CYB5B, DKC1, XPO4, B4GALT5, NKRF, TOMM34, KRT23, AFG2B, STAG2, GTF2IRD1, PCCA, NOX1, UPF3B, ENOX2, ACSM3, REG3A, KPNA4, BRCC3, UNC93A,
BAIAP2L2, TSEN2, CHMP2B, ARMCX5, RNF113A, WFS1, DUS4L, NELFCD, SH3TC2, CDHR2, AIFM1, SLC2A1, SLC15A1, CELP, KLF3, CAB39L, TREH, MAPK4, AVEN, RAB22A, RB1CC1, NEK3, GCNT3, HCCS, AGPS,
MORC4, NCOA6, TPX2, TMPRSS2, PPP1R14D, SIRT5, DIAPH2, TIMM8A, LY6G6D, ARHGAP5, EFNB1, GZMB, POLR2D, GTF2E1, NUDT15, DPEP1, SDK1, BMP4, TDO2, ITCH, RGCC, KRT20, CDX1, PPP1R2, CTNNB1,
CXCR3, SMU1, TGFBR2, CEL, ASCL2, KLK6, DIO3, EDAR, GRIP1, SENP2, ALOX15, LRCH1, OXSR1, GPALPP1, MAPK13, FBXO34, PRF1, HPRT1, ROCK2, GPSM2, SBNO1, GALK2, YIPF6, VIL1, AQR,
FMR1, CSE1L, TBL1XR1

Low expression (192):
BBS10, NFATC1, GNG3, KLRD1, TSNAXIP1, PLXDC1, ALDH1L1, TYK2, ECH1, TAOK2, ZNF329, B4GALNT1, ZNF426, BPGM, LAMA4, PRUNE2, RNASE2, ZNF668, COL11A2, SUGP2, EHD3, QKI, PIP5K1C, ZNF580, FOXP1,
SLC5A5, FOXH1, RBM10, EIF1AY, HOMER2, OXNAD1, NDUFS5, CA5BP1, GPR27, PEX14, BASP1, ZNF304, CHRDL1, PUDP, TIMM13, ANKRD6, ZNF134, ZNF428, RSPH6A, GJA10, BCKDHA, ZNF480, CALR, FAM89B, ZNF264,
HOXC4, ZNF222, MFAP5, AGO4, RNF24, CHRNA9, XRCC1, LMO2, SRP19, PIN1, PARVB, SH2B1, LIMS2, GRPR, HLA-DOA, ZNF227, KLHL41, FSTL1, UTY, ASAP1-IT1, RING1, MFNG, RO60, SCPEP1, CAMTA1,
TBC1D19, SYMPK, IGL, PIAS4, MYO9B, FRMD1, MRPL34, ARNT, KCNQ3, YIPF3, SLC12A5, GRM6, DHPS, MMP16, ZNF8, ADAMDEC1, EVL, KCTD13, STS, ZNF557, KDM4B, KEL, GABARAP, RRAGC, ADRA1D,
PAQR6, DAPK2, CYP2E1, SLC38A12, OR7A10, LPCAT1, ZKSCAN4, SCGB1A1, NOS1, UROD, HOXD3, CHD3, LOC284244, ALK, CEP97, MARK4, CHFR, ECSIT, ZNF175, NAGK, ZNF324, SCP2, TMSB15A, HAP1, HCN4,
GRIK1, TNFAIP6, NOSIP, PI4KB, CNNM1, MAN2B1, COL9A2, GRIP2, GADD45G, STRA6, EXOC7, PRMT2, GLI2, ADAMTSL4, ROCK1, DMPK, GTPBP6, RHCG, TMEM163, FZD2, USP27X, AKR1B1, PPM1E, ARHGEF18, CABYR,
DMRT1, SLC24A3, CIC, DNAL4, FAM13A, HPCAL4, OAZ3, MAU2, H2AC4, CDC14A, CHST10, CDH8, LCP2, PTOV1, RNF5, OBSL1, JMJD4, UTRN, CCL27, COL14A1, NDUFB1, MAP3K3, GPR85, CASP9, VASH1,
RUFY3, AGBL2, IGF2-AS, RUSC2, NSFL1C, ZNF45, DDX17, SLC39A7, PSMB4, USP48, TAS2R7, TRO, NRDC, DIP2C, TCL6, PDZD2, ANO2

Set: RCM-1
